CTD Gene-Chemical Interactions
Organism: Homo sapiens
Source: Harmonizome
Chemical-gene interactions curated from literature

PARP1, SPTAN1 (dimethyl maleate; A maleate ester resulting from the formal condensation of both carboxy groups of maleic acid with methanol. It is commonly used as a dienophile for Diels-Alder-type cycloaddition reactions in organic synthesis. (Chemical Entities of Biological Interest Ontology, CHEBI_35460))
FSHB, GNRH1, GSTP1, LHB (estradiol 17 beta-cypionate)
UGT2B15 (alpha-terpineol; A terpineol that is propan-2-ol substituted by a 4-methylcyclohex-3-en-1-yl group at position 2. (Chemical Entities of Biological Interest Ontology, CHEBI_22469))
ABAT, DLD, GAD2, GSR, SLC6A12 (Aminooxyacetic Acid)
AHR, CYP1A1, CYP1A2, CYP1B1 (2-((2,6-dichlorophenyl)amino)benzeneacetic acid 4-(3H-1,2-dithiol-3-thione-5-yl)phenyl ester)
IFNG, IL1B (ribosome inactivating protein, Viscum)
KLF2 (beta-hydroxy simvastatin acid)
STAR, UGT2B4 (muricholic acid)
CASP3, CSF3, GATM, SNCA (Creatine)
F2 (variegin protein, Amblyomma variegatum)
CNR1 (N-(3-(4-chlorophenyl)-2-(3-cyanophenyl)-1-methylpropyl)-2-methyl-2-((5-(trifluoromethyl)pyridin-2-yl)oxy)propanamide)
CASP3, NCEH1, PARP1, SIRT1 (Cytidine Diphosphate Choline)
PPARA (alpha-(4-pyridyl-1-oxide)-N-tert-butylnitrone)
PPARA (arachidonyl-coenzyme A)
EGFR, ERBB2 (N-(2-(4-((3-chloro-4-(3-(trifluoromethyl)phenoxy)phenyl)amino)-5H-pyrrolo(3,2-d)pyrimidin-5-yl)ethyl)-3-hydroxy-3-methylbutanamide)
ADORA1, ADORA2A (5-(5-amino-3-(4-fluorophenyl)pyrazin-2-yl)-1-isopropylprydine-2(1H)-one)
CALCA, IL10, IL1B, SST, TNF, TRPV1 (1-(2-(1-adamantyl)ethyl)-1-pentyl-3-(3-(4-pyridyl)propyl)urea)
IL10, IL13, IL4, MS4A2 (beta-Lactams)
NFE2L2, NQO1, TXNRD1 (2-cyclohexylselenazolidine-4-carboxylic acid)
IL10, IL2, IL4 (mineral trioxide aggregate)
CLEC1B (rhodocytin protein, Calloselasma rhodostoma)
MAOB (N-(1-fluoro-3-phenylpropan-2-yl)-N-methylprop-2-yn-1-amine)
NR1I2 (acetyl triethyl citrate)
RARA, RARB, RARG, TGM2 (4-(5,6,7,8-tetrahydro-5,5,8,8-tetramethyl-2-anthracenyl)benzoic acid)
HM13 (1, 3-di-(N-carboxybenzoyl-leucyl-leucyl)amino acetone)
ARG1 (2-amino-6-borono-2-(difluoromethyl)hexanoic acid)
CDK1, CDK4, KDR, PRKCB, PRKCG (3-((5-(6-((3-chlorophenyl)amino)pyrazinyl)-3-pyridinyl)amino)-1-propanol)
ATP1A2, POMC (digoxin-like factors)
CFTR (n-decyl alcohol)
CASP3, CASP6, CTSB (N-(3-propylcarbamoyloxirane-2-carbonyl)-isoleucyl-proline)
